# AUGGUUC

Organism: Homo sapiens
Source: miEAA, miRBase Seed family mature

microRNAs (1):
hsa-miR-218-2-3p
